DITHIOLETHIONE
Homo sapiens, DGIdb

Targets (6):
- ALDH1A1 (aldehyde dehydrogenase 1 family member A1): DTC
- ALOX15 (arachidonate 15-lipoxygenase): DTC
- HPGD (15-hydroxyprostaglandin dehydrogenase): DTC
- KAT2A (lysine acetyltransferase 2A): DTC
- PTPN1 (protein tyrosine phosphatase non-receptor type 1): DTC
- VDR (vitamin D receptor): DTC
